GO term: ferrous iron transmembrane transporter activity
Species: Escherichia coli K-12
Database: Gene Ontology annotations
Description: Enables the transfer of ferrous iron (Fe(II) or Fe2+) ions from one side of a membrane to the other.
Identifier: GO:0015093
Parent terms: is a iron ion transmembrane transporter activity
Aspect: molecular function
Evidence codes: IBA biological aspect of ancestor; IDA direct assay; IEA electronic annotation; IGI genetic interaction; IMP mutant phenotype

Genes annotated directly (3):
- feoB (Fe(2(+)) transporter FeoB): enables, IMP PMID:12446835; IDA PMID:8407793; IEA; IBA
- fieF (Zn(2(+))/Fe(2(+))/Cd(2(+)) exporter): enables, IDA PMID:15549269; IBA
- zupT (divalent metal ion transporter ZupT): enables, IGI with entC, fecA, fecB, fecC PMID:15716430; IDA PMID:34793140
